Organism: Homo sapiens
Source: ChEA3, ReMap ChIP-seq library
Content: genes near the strongest ChIP-seq peaks of the factor, merged over experiments

Putative targets (1454):
SLC12A5-AS1, SLC12A5, FBXL16, NPAS4, WDR24, METRN, SCRT1, MALAT1, EEF1AKMT4-ECE2, ALG3, JMJD8, ANTKMT, UNC5A, MIR1224, CAMK2N2, DGAT1, STUB1, VGF, MAPK8IP1, MIR4653, CACNG7, MMP9, CIRBP, MIR9-3HG, CHGA,
NPPB, NPDC1, AP1S1, MIDN, FBXL15, PSD, LHX3, ENTPD2, INA, MIR9-3, KCNH2, CIRBP-AS1, HAGHL, CCDC78, TUBB3, RHBDL1, CD151, NOS3, FREY1, NPPA, STMN3, NEAT1, MANEAL, RTEL1, POLR2L,
PDE4C, TSPAN4, HBA2, RTEL1-TNFRSF6B, CRACR2B, HBA1, MILIP, MIR6848, MAFG, SLC52A2, ATP5F1D, EPHA10, FAM174C, CATSPERQ, PLEKHG2, CUEDC2, MIR4530, NFKBIE, SYT5, TMEM151B, PTPRH, TPBGL, PUSL1, ZFP36, SKOR1,
PNPLA2, SLC35B2, ACAP3, SRRM3, HBQ1, DISP3, SIRT7, GRIN1, NOL3, UNC13A, MIR4323, MIR6727, XKR7, NPPA-AS1, VWA5B2, MIR4647, MATCAP1, HCN2, SDHAF1, CBARP, MIR146B, NFKB2, PPFIA3, C19orf73, LINC02287,
APC2, CHRM4, MIR7-3HG, MC1R, MIR7-3, HSF4, FBXL6, FUT7, RTN2, IGFL1, LIN28A, PRDX2, HES3, RNASEH2A, TMEM198, KCNQ2, MEIS3, NAT16, CHPF, H2AC7, ATP1A3, HEXD, H3C4, MAPK11, H2BC7,
PPM1N, MIR6726, SNORA52, OGFOD3, INTS11, CPTP, CDK4, MARCHF9, CCDC85B, PCYT2, FIBP, LRRC14, RECQL4, RHOT2, SAPCD2, JUNB, IRF2BP2, H4C5, TAS1R3, MDK, PIDD1, RPLP2, PYCR1, PFN1, FBXO41,
ENO3, ASIC4, LRRC24, H4C4, GPRIN1, CDK5R2, PEX16, ICMT-DT, MIR612, SCYL1, TRADD, YIF1A, LINC00608, ICMT, CDC25B, CENPB, BRSK2, HSP90AB1, FBXL8, LIN7B, EXOC3L1, MIR212, MIR132, ECE2, EGR4,
ERCC1, SLC33A2, TMEM151A, DLGAP3, ABCA2, NPB, MAST1, RPS15, DPH2, FOSL1, HIC1, RPS19BP1, C8orf82, PTPRN, HAR1A, HAR1B, BSG, AGAP2, MAPK12, H2BC8, CTSW, H2AC8, TRIM41, MIR4638, E2F4,
MGAT5B, MIR5684, MIR3132, MIR4688, PAQR4, RTBDN, SLC8A2, LINC02908, HEXIM1, TRIM7, PKMYT1, ATF4, MYADML2, OLFM1, IQCN, LARGE2, PLPPR2, RAB11FIP4, SPEF1, PRKCG, RHOF, GPS2, FEV, VASP, LINC01089,
BCAN, KAZALD1, SETD1B, TSPAN31, RNU6-1, C1orf122, MIR124-3, KCNB1, MIR6808, MIR4740, EIF5A, OVCA2, OR4D2, RPS16, SLC25A11, NES, SWSAP1, SUPT5H, MIR1253, ATP6V0B, RNF167, HEXD-IT1, HES1, FOSB, GPT,
NCAN, RFPL1S, SPAG7, GIT1, DEF8, BAHCC1, EFEMP2, MIR3621, IGFL2-AS1, JUND, MT-TG, MT-CO3, MT-ND3, CNIH2, MT-ATP6, MT-ATP8, MT-TK, ACD, MT-TR, MT-ND4L, RNU1-84P, PARD6A, MT-CO2, ALYREF, MT-TD,
MT-TS1, LEMD1, IER2, MT-ND4, STX10, YRDC, NPHS1, TUBB4B, CELSR3, MIR3188, APLP1, CRMP1, CYP27B1, MHENCR, NEFH, LRRC26, ZSCAN22, MT-CO1, MT-TY, MT-TC, MT-TN, MT-TA, MIR7152, MT-TW, BBC3,
GMEB2, MT-TH, ANAPC11, SYT7, LINC02585, MT-TS2, MT-TL2, SEZ6, MT-ND5, MT-ND2, MT-TM, MT-TQ, MIR6864, MT-TI, KIRREL3-AS1, ANKRD13B, PPP1R14B, GREP1, HBM, L1CAM, UAP1L1, MIR6865, ERVK3-1, DNAAF3, MT-ND1,
CACNA1B, MT-TL1, SLC34A3, KIRREL2, KREMEN2, HEXIM2, MIR3619, PLCB3, EFNA2, ELAVL3, C10orf95-AS1, NKX1-1, LINC01962, RNU6-111P, FIMP1, H3C6, DOC2A, RAB3A, SERPINE1, ZNF358, RN7SL402P, NEUROD2, TMEM210, NEK8, TLCD1,
OR4D1, RNF224, BATF2, LRFN3, H3C2, HBZ, TNRC18, CRYBA2, CCDC106, MT-ND6, MT-RNR2, MT-TE, MT-CYB, H4C2, MT-TV, CYSRT1, FKBP2, PRRT2, TMEM86B, SNORD4B, H2AC4, SNORD42A, MCOLN1, MADD, EEF1AKMT3,
C10orf95, TMEM205, SMPD3, FASN, POU4F2, CIMIP2A, H2BC6, SNORD4A, RAB3D, TLCD3B, ZNF581, UBAC1, MIR6787, ZNF580, RAP1GAP, MAZ, RNF208, MT-RNR1, MIR153-1, H2BC5, B4GALT2, MT-TF, LINC01730, MT-TT, MED29,
UBC, NR2C2AP, MIR133A2, PAF1, SNORD42B, MT-TP, NELFB, MIR5188, MIR3190, GMPPA, STPG3-AS1, SNORD37, STPG3, NR1H2, MIR124-2, SLC16A3, PHF23, PAGR1, PDRG1, MARCHF4, SNORD96A, H1-4, MAPK8IP2, SLC25A22, METTL1,
SYT2, DPYSL4, WDR74, RNU2-2, ACTG1, DVL2, RPL23A, CHKB, NAV1, ARHGDIA, ALDOA, CPLX3, GABARAP, MIR6804, GPR137, SNORD95, UPK2, DAPK3, KCNC3, ZNF524, BCL9L, FIZ1, MLN, QTRT1, HPCA,
ZNF865, SCRT2, ZNF784, SIRT6, SYNDIG1L, CCDC159, HDAC10, MEIS2, KCNN4, EEF2, MIR142, PANO1, TAPBP, SHISA7, RAB34, TSPOAP1, ELMO3, H4C1, RNU5E-1, NFASC, B3GNT9, MIR4281, ANKRD24, CHRNB2, C16orf86,
ERF, FAM222A, PLCD3, PER1, CYP4F3, AGAP2-AS1, IPO13, VTN, MIR4736, FSCN2, CHD5, TTC9B, MIR6806, CCDC9, ENKD1, H3C1, PDE2A, YBX2, ACBD4, JSRP1, SNCB, OAZ1, MIR6127, PNPLA6, RGL2,
EIF4E1B, RAB1B, PRR19, RUNDC3A, MIR4492, CFL1, TNNI3, SNORD22, CARMIL2, TRMT61A, ZBTB22, TMEM145, PCSK1, C6orf47, SNORD30, C6orf47-AS1, TSPOAP1-AS1, PAFAH1B3, MIR661, SLC7A14, ELP5, MIR124-2HG, ANGPTL6, ARL2, ARL2-SNX15,
ID1, MIR324, SNORD28, TMEM178B, MVP, FASTK, DUS1L, SNORD27, H3C11, ISOC2, P4HB, HRH3, MIR7974, FEM1A, SNORD26, TRIM47, DPH1, VAMP2, SNORD25, ACTB, C11orf68, RNU5E-4P, H4C13, RUNDC3A-AS1, SNHG1,
ADCK5, BHLHE40-AS1, CIC, CTDNEP1, PRSS22, SLC3A2, U2AF2, STX5, DRAP1, VSIG10L, GP1BA, PTMA, SH2B2, H1-5, NOTUM, SOCS3, BARHL1, NHERF1, MIR5089, MIR3615, RESP18, IRF2BPL, MIR3193, TMUB1, RN7SL215P,
JADE2, BDNF, RNU6-453P, VEGFB, ZNF579, GSK3A, DVL1, MIR23A, BHLHE40, H2BC3, MIR27A, SHFL, CIAO3, MIEF1, MIR24-2, DLG4, ZFP36L1, H2AX, GLI4, RACK1, NDOR1, MINCR, TMEM203, DHDDS, FBXO44,
CDK5, CRTAC1, H2AC16, CEACAM7, MIR4285, MIR21, TPRN, H2AC17, H3C12, SLC25A39, P2RX6, SLC4A2, H2BC17, PPAN-P2RY11, H3C3, PPAN, AGAP3, MIR1244-1, SCD, BAG6, EEF1G, TRIM28, MIR6883, CSNK2B, APOM,
H1-1, SEBOX, GPR153, RN7SL525P, KCNS2, TMEM253, NEURL4, HRC, DOT1L, RN7SL688P, ZFP41, ACADVL, FBXO2, SARM1, CCDC97, AP3D1, EPOR, MIR135B, BPIFA3, UTS2R, TEKTL1, MIR328, PPP4C, KCNH6, SYNE4,
CTDSP1, SNORD105, GPANK1, MIR6747, CCNP, DPP7, RPS11, NFKBID, CKB, RPRML, MIR6782, SNORD35A, SNORD34, HCST, MUS81, SNORD33, ALK, SNORD32A, LINC02288, MTCL3, C6orf58, PCDH1, RPL13A, PEX11G, RNF207,
SLC68A1, AHNAK, CEACAM5, LINC00868, ACSL6, MIR6834, SEZ6L2, MIR375, C2CD2L, EPX, RPL22, C19orf25, ASPHD1, SNORD35B, TRAF4, LINC01977, RN7SKP54, ZBTB7B, DAXX, H1-3, H2BC15, PRSS27, DUSP6, MIR6807, WDR46,
WBP2, PAX5, VSIR, SLC2A4, DNAJC4, KCNK3, DRC5, H2AC15, BAD, TM7SF2, UBTF, NAB2, PFDN6, SNORD118, RNU6-450P, H4C12, PCDH8, ADISSP, RPS2, SNHG9, SNORA78, ZBTB45, MIR26B, C1QA, NEMP1,
POLG, UBE2Q1, PKD2L1, MIR4723, HNRNPF, TBX6, THAP7, LENEP, CD68, VEZF1, PLEC, SNORD10, RNF151, SNORA67, SKOR2, MIR4258, SNORA48, CKS1B, SHC1, FLAD1, MIR6088, THAP7-AS1, RN7SL236P, ACP2, MIR6879,
ZNF696, SNORA64, ABCB6, PLEKHH3, TMEM107, SNORD105B, RPEL1, NPTX1, EIF4A1, TUT1, SBK1, PROCA1, TUBGCP6, TUBB, ATXN7L3, RNU7-26P, MPDU1, SNORA10, CHMP2A, LMAN1L, TOR2A, NPTXR, CREB3L3, NR1H3, MGAT3-AS1,
ZG16B, MIRLET7A3, ASIC3, ANAPC2, TBL3, MYADM, CEND1, SSNA1, CRIP2, FNDC5, BORCS8, ZNF653, MIR150, ZNHIT2, ZNF628, ZNF276, SCNN1D, HMBS, CD248, UBE2S, MIR6873, PPP1R1B, VPS9D1, RFXANK, SSBP4,
INHA, RTN4RL1, BORCS8-MEF2B, GDAP1L1, ATG9B, CYP4F8, MIR4763, MDC1, IER3-AS1, VMA12, FLOT1, MIRLET7B, POLDIP2, JPH3, IER3, ATXN7L2, MAFK, SLC1A6, AVPR2, ATCAY, MAN1B1-DT, CBX4, SERTAD1, H2AC6, TRPM4,
PGS1, ARAP1-AS1, TMEM238, H2BC4, MAN1B1, LINC01586, TEDC2, H4C11, CCDC57, RPL28, P2RY11, COL16A1, RN7SL541P, SPMIP6, MXRA8, TMEM88, ZNF23, MIR6802, TMEM190, RARA-AS1, MIR1179, TYROBP, TMEM181, NOXO1, GFER,
KLF16, MYT1, LINC00184, VPS9D1-AS1, NDUFB10, CABP7, MIR6768, HAPLN2, RPS21, ZDHHC22, CREB3L4, MIR191, CYB5D1, MIR6737, CA4, NDUFAF3, CRIP1, MIR4793, LY6G5B, MIR425, UBE2M, LINC00963, SNORD3J, GRM4, YPEL3,
KDM6B, SLC39A1, DALRD3, RNU7-1, MZF1-AS1, GNB2, MIR6882, A1BG-AS1, DRGX, MLLT10, SKIDA1, IGSF9B, METTL27, CLDN7, ZNF219, GOLGA7B-DT, ABCC3, KCNK4, GOLGA7B, MIR7-2, SCN8A, MIR4462, DDIT4-AS1, C12orf57, CPLX2,
ACTN4, CATSPERZ, KPTN, ARID3A, PTPN6, NAPA-AS1, FRMD8, FSCN1, TRPT1, SPR, MIR6794, PPP1R13L, DDIT4, MIR6805, GADD45B, POLR1G, EEF1A2, PEAK3, RFNG, NTN3, LAMA5, NXPH1, PLXNB2, TAGLN2, IL11,
NAT9, LINC00485, MAT2A, CNTNAP1, NUDT22, SLC38A12, RAD23A, SYNGR3, ZNF213-AS1, AP5S1, FLT3LG, NANOS3, RNU6-927P, SLC5A11, MIR4321, BORCS6, CHKB-DT, CHKB-CPT1B, CRTC2, MRPL49, CLDN9, CLK2, AP4M1, GPS1, MCM7,
PTPRN2, ACSS1, GAD1, MIF4GD, HCN3, RPL3L, RN7SL353P, TNFRSF6B, H2BC14, FAU, TOR4A, H2AC14, DPAGT1, OBSL1, MGAT4B, PSD2, ESRRA, TNNT1, GPAA1, STX1A, LRRC25, IRS1, ZFR2, FCGRT, CNPY4,
GNAO1, SLC39A3, DNAJB2, TAF6, TBC1D24, ACTL6B, SAXO5, AMH, MIR6847, DBP, GPX4, MIR6515, LEMD2, KIF22, SQSTM1, TTLL11, SPATA2L, RNU6-118P, EXOSC4, MIR637, KCNH4, RIMS2, QSOX2, CCR10, TMEM121B,
CEACAM18, ZFP36L2, MIR4284, LINC01664, TEDC1, ULK3, CALR, DNMT3A, H3C10, H4C6, SCO2, NR2F6, SOX15, MPV17L2, FBXO6, CYC1, HLA-DMA, TUBA4A, KISS1R, RELL2, CELF3, CACNA2D2, HDAC3, RPP25, ATG9A,
ANKZF1, VTRNA1-1, LINC01126, BRD2, SF1, SCAMP5, TSEN54, TRIM65, RNU6-384P, ZNRD2, ZNRD2-DT, ABCB8, SERTAD3, ZNF213, KLF6, PTBP1, FAM89B, NCAPH2, H1-2, MTA2, DCXR, SNORD36C, RPL18, SNORD36A, UFSP1,
SNORD36B, CASKIN2, SNORD24, SPHK2, OCEL1, LMF2, DNM2, PCBP1-AS1, RPL7A, AP2S1, STMN2, MED22, FBXL18, ANKRD34C-AS1, MRGBP, ANK1, AURKAIP1, CERKL, NEUROD1, MIR638, SLC25A45, MIR106B, H2AC13, ZNF526, MIR93,
MBLAC1, ZNF175, RRP9, DEDD2, CBX8, SH2D3C, MIR25, NAT14, PRICKLE3, PARP3, SUPT4H1, PYGO2, SIGLEC11, A1BG, CHAT, LRCH4, FOS, CCDC24, UNC13D, SCAMP3, H2BC13, SURF2, RN7SL260P, TSFM, SURF1,
OGFR, MIR9-1, UBE2Q1-AS1, MIR3189, VTRNA1-2, ACAP1, ZNF764, OGFR-AS1, ENTREP3, LINC01786, SNORA70, CAMKV, AEN, FBXO24, PRR34, LSM4, OSBPL2, LTBP3, VPS28, HOXB6, HOXB3, TYMP, LINC01816, SNAPC2, CTXN1,
PIEZO1, FLYWCH2, MAF1, EHBP1L1, DBN1, CDKN1B, MIRLET7BHG, MRPL12, LLGL2, SYP-AS1, JTB, LHX5, ZNF837, STON2, SRXN1, ANO8, R3HDM4, LHX5-AS1, RAC3, GTPBP3, PRR34-AS1, RPS5, GLRA1, DIRAS1, MIR4754,
MIR6893, FAM78B, HCRT, PTPN18, LINC01775, MIR6803, RN7SL833P, GPHN, TONSL-AS1, CPSF1, GARIN5B, CLIC1, PTPRS, SLC18A3, CSNK1D, MSH5, MIR29B1, CACNG5, MSH5-SAPCD1, ZNF598, CYB561D1, HES7, BEST2, NPW, REXO1,
ANKRD34C, CLCF1, LINC01022, MIR29A, MIR4730, ALKBH6, LGALS13, MEGF8, GBA1, SYP, IMPDH2, SDF2L1, TONSL, MIR137HG, SENP3-EIF4A1, KLC2, POLR2E, GADD45GIP1, RPL10, PLXND1, ZNF497, COPS6, CXXC5-AS1, SLC39A4, RPL38,
ARMC5, PRG3, FARSA, RARA, CFAP65, HSF1, RHBDL3, UBE2J2, PCBP1, LINC01836, HOXB8, MIR1-1, SLC32A1, ETFB, ZSWIM8, RNA5SP473, TGFBR3L, RNU6-1028P, ZNHIT3, PPP1R35, NABP2, CYGB, GGA3, ZNF747, GIGYF1,
BOP1, TMED9, RNF41, GPATCH2L, HNRNPL, TRMT112, PRDX5, NACC1, MIR137, PPCDC, TFAP4, MIR1208, GAS2L2, FAM24A, CIZ1, CDT1, PPP1R16A, RN7SL265P, DNM1, TNFRSF12A, DDAH2, SACK1E, SLC5A5, LBX2-AS1, SENP3,
HIRIP3, H4C9, CPT1B, SLC38A2, CIMAP1B, MRPS7, EPHA2, NPRL3, TTC31, PYGM, DPM2, CCDC142, SNHG16, PRLHR, BICDL3P, TRMT1, MIR6786, CELF6, GRN, H2BC12, MIR7845, TNS2, CHCHD1, EEIG1, ABHD15,
GPR62, H2AC12, NXF1, MIR5707, LBX2, PRDM11, DNAJB5-DT, RN7SL219P, FOSL2, MIR2682, CLDN6, DNAJB5, ZC3H18, FADS1, EMD, RNU6-1238P, VSX1, ROM1, BOLA1, H2AC21, MIR3143, KLF7, AMER3, LINC01220, GPR6,
MAP3K9, FOXH1, WDR97, H2AC20, TEX19, CYBC1, DVL3, ZFAND2B, MDC1-AS1, RASGEF1A, GATD1, ABHD11, CENPX, H2BC21, CXXC5, TMEM250, EML3, TMEM63C, B3GALT4, ONECUT2, CYP4F12, FAM174B, SNORD1C, LRRC45, RN7SL217P,
ACHE, INO80E, DDX39B, SHARPIN, DNAI1, DDX39B-AS1, STK16, GLB1L, SRRT, SSC5D, SAP25, MOGAT3, MRPL24, MYL6B, H2AC11, ARR3, GPIHBP1, IGSF9, MIR6775, MRPL53, PHF19, RNU7-160P, TUSC2, MIR4745, RN7SL34P,
PIM3, PELI3, ZNF205, TMEM54, H2BC11, MIR6849, ANKHD1, DENND4B, FAM219A, VSTM2L, MIR1234, PRMT1, ENO1-AS1, CLIP2, ANKHD1-EIF4EBP3, GPR19, TPGS1, SMIM17, SIGLEC8, P2RX5-TAX1BP3, KIF5A, NR4A1, SLC26A6, CA11, HOXB5,
PHF21B, SLC11A1, LMNB2, DCTN2, RIIAD1, CRABP2, FCHSD1, EIF3G, VTRNA1-3, P2RX5, SNORA73B, MBD6, SLC39A5, NHERF2, SRM, ENO1, SNORD84, EMC9, ZNF768, SLC25A10, MIR1908, MIR200CHG, MIR6728, DDIT3, FTL,
MIR129-2, TSPAN17, HM13-AS1, E4F1, PRR7-AS1, POU4F3, IRF3, PGP, DRD2, TMEM184A, ZBTB7A, COL5A3, TPM4, SNORA73A, FAAP100, ZCWPW1, TP53I13, BCL2L12, SNORA57, CSKMT, MRPL11, HSD17B1, PCOLCE, ZNF688, C11orf98,
MIR301B, MFNG, RNF31, ATP6V1G2-DDX39B, PSME1, MROH5, HTR5A, DISP2, COL9A3, MEPCE, ISYNA1, MIR200C, ESYT1, MIR4648, MIR7703, NFKBIL1, PSME2, NQO2, ZC3H10, SEPHS1, LINC01011, HTR6, FARSA-AS1, ABHD14A, MYL6,
MIR130B, TET3, LINC01855, HSPA1B

Transcription factor: REST (RE1 silencing transcription factor)
